Organism: Mus musculus
Source: Enrichr library MGI Mammalian Phenotype Level 4 2024
Set type: genes associated with a phenotype
Resource: http://www.informatics.jax.org/

Genes (13):
- CCL13
- Sln (sarcolipin)
- Npy2r (neuropeptide Y receptor Y2)
- Mecp2 (methyl CpG binding protein 2)
- Oca2 (oculocutaneous albinism II)
- Sat1 (spermidine/spermine N1-acetyl transferase 1)
- Rdh16 (retinol dehydrogenase 16)
- Bmal1 (basic helix-loop-helix ARNT like 1)
- Lpl (lipoprotein lipase)
- Alox5 (arachidonate 5-lipoxygenase)
- Il18 (interleukin 18)
- Fshr (follicle stimulating hormone receptor)
- Prox1 (prospero homeobox 1)

Set: Increased Total Fat Pad Weight MP:0008908
